thrombocytopenia 6
Homo sapiens, GenCC gene-disease validity submissions

Identifier: MONDO:0014837

Genes (1):
- SRC (SRC proto-oncogene, non-receptor tyrosine kinase): moderate (autosomal dominant, ClinGen) PMID:2419901 PMID:26936507; limited (autosomal dominant, Labcorp Genetics (formerly Invitae)) PMID:26936507; supportive (autosomal dominant, Orphanet) PMID:26936507; strong (autosomal dominant, PanelApp Australia) PMID:26936507 PMID:31204551
